positive regulation of exit from mitosis
Candidozyma auris, Gene Ontology annotations

Any process that activates or increases the rate of progression from anaphase/telophase (high mitotic CDK activity) to G1 (low mitotic CDK activity).

Identifier: GO:0031536
Synonyms: up regulation of exit from mitosis; up-regulation of exit from mitosis; upregulation of exit from mitosis
Parent terms: is a regulation of exit from mitosis; is a positive regulation of mitotic cell cycle phase transition
Regulates: positively regulates exit from mitosis
Aspect: biological process
Evidence codes: IEA electronic annotation

Genes annotated directly (2):
- B9J08_002497: acts upstream of or within, IEA
- B9J08_001868: acts upstream of or within, IEA
